small-subunit processome (GO:0032040)
Caenorhabditis elegans, WormEnrichr library Coexpression Predicted GO Cellular Component 2018

Set type: genes predicted for the term from their co-expression with genes already linked to it

Genes (134):
nath-10, parn-1, smc-4, rpc-25, apc-1, C18A3.3, ZK1127.5, smc-5, pot-1, ngp-1, R05D3.12, tag-151, exos-7, rpoa-2, F52C6.3, mog-7, drh-3, F52C12.6, trr-1, dcr-1, rtel-1, ddx-19, met-2, nst-1, smc-6,
ubr-4, zhit-3, emg-1, T20B12.3, rbm-28, lpd-6, gop-1, pro-3, nrde-1, Y54E10A.10, Y53C12B.1, spr-5, ddb-1, nol-6, dcaf-1, Y54E10A.11, ZK1127.4, dao-5, elpc-2, mtrf-1L, smg-3, Y61A9LA.10, msh-5, nol-10, mtm-1,
catp-6, lars-2, C43E11.9, Y47G6A.9, utp-14, aspm-1, htp-3, F55F8.3, pro-2, rpom-1, atl-1, rpoa-1, riok-2, C37H5.5, gro-1, cdk-11.1, nol-14, mut-7, pro-1, W09C3.4, mtr-4, znfx-1, B0024.11, dhc-1, bmk-1,
mac-1, zim-3, vars-1, wdr-46, toe-1, atm-1, let-716, nol-53, rpc-1, fcd-2, scc-3, aatf-1, K05C4.5, jmjd-1.2, Y52B11A.10, rpoa-49, let-418, Y41C4A.9, rbd-1, nsun-5, dnc-1, Y45F10D.7, F10E9.4, puf-12, phka-1,
F23B12.7, nrde-2, adr-1, gldi-1, clsp-1, K04C2.2, gcn-2, emb-30, utp-20, him-1, ego-1, C34E10.10, bop-1, mrps-5, rrp-1, dog-1, prde-1, mtcu-2, H06I04.3, dis-3, rrsr-1, spdl-1, ythc-2, nol-16, mes-3,
sart-3, teg-4, scc-1, rha-2, rad-50, rrf-3, mrpl-15, nsun-1, E02H1.1
